# cellular response to fibroblast growth factor stimulus (GO:0044344)

Organism: Homo sapiens
Source: miEAA, GO Annotations indirect mature

microRNAs (497):
hsa-miR-522-3p, hsa-miR-6731-5p, hsa-miR-4635, hsa-miR-4726-5p, hsa-miR-181d-5p, hsa-miR-6749-3p, hsa-miR-4316, hsa-miR-2355-5p, hsa-miR-128-3p, hsa-miR-548q, hsa-miR-32-5p, hsa-miR-6126, hsa-miR-4778-5p, hsa-miR-4782-5p, hsa-miR-512-3p, hsa-miR-503-3p, hsa-miR-3150a-3p, hsa-miR-98-5p, hsa-miR-6852-5p, hsa-miR-548e-3p, hsa-miR-6504-3p, hsa-miR-125a-3p, hsa-miR-3674, hsa-miR-130a-3p, hsa-miR-335-5p,
hsa-miR-6836-3p, hsa-miR-149-3p, hsa-miR-5582-3p, hsa-miR-5192, hsa-miR-627-3p, hsa-miR-6770-5p, hsa-miR-3688-3p, hsa-miR-208a-5p, hsa-miR-509-3p, hsa-miR-4639-3p, hsa-miR-6125, hsa-miR-4722-3p, hsa-miR-516b-5p, hsa-miR-6832-3p, hsa-miR-3672, hsa-miR-4441, hsa-miR-608, hsa-miR-921, hsa-miR-301b-3p, hsa-miR-4297, hsa-miR-1180-3p, hsa-miR-1305, hsa-miR-8061, hsa-miR-5700, hsa-miR-30d-5p,
hsa-miR-145-3p, hsa-miR-5589-5p, hsa-miR-7113-3p, hsa-miR-495-3p, hsa-miR-520e-3p, hsa-miR-4662b, hsa-miR-4647, hsa-miR-15a-5p, hsa-miR-20b-5p, hsa-miR-302d-5p, hsa-miR-5589-3p, hsa-miR-6885-3p, hsa-miR-197-5p, hsa-miR-6721-5p, hsa-miR-302b-5p, hsa-miR-362-3p, hsa-miR-4667-5p, hsa-miR-520a-3p, hsa-miR-5706, hsa-miR-4326, hsa-miR-17-5p, hsa-miR-377-3p, hsa-miR-3978, hsa-miR-216a-5p, hsa-miR-328-5p,
hsa-miR-146a-3p, hsa-miR-342-3p, hsa-miR-520g-3p, hsa-miR-7111-5p, hsa-miR-6864-3p, hsa-miR-590-3p, hsa-miR-548f-3p, hsa-miR-4645-3p, hsa-miR-6073, hsa-miR-29b-2-5p, hsa-miR-3922-3p, hsa-miR-211-5p, hsa-miR-5190, hsa-miR-4507, hsa-miR-15b-5p, hsa-miR-3174, hsa-miR-3941, hsa-miR-544b, hsa-miR-27b-3p, hsa-miR-3940-5p, hsa-miR-6752-3p, hsa-miR-328-3p, hsa-miR-548a-3p, hsa-miR-1294, hsa-miR-1200,
hsa-miR-6888-5p, hsa-miR-27a-3p, hsa-miR-5089-5p, hsa-miR-122-5p, hsa-miR-382-5p, hsa-miR-20a-5p, hsa-miR-4525, hsa-miR-4261, hsa-miR-4700-5p, hsa-let-7d-5p, hsa-miR-127-3p, hsa-miR-8085, hsa-miR-1207-5p, hsa-miR-581, hsa-miR-552-5p, hsa-miR-496, hsa-miR-3666, hsa-miR-6780a-3p, hsa-miR-550b-3p, hsa-miR-506-3p, hsa-miR-516a-3p, hsa-miR-4691-5p, hsa-miR-30a-5p, hsa-miR-922, hsa-miR-6883-5p,
hsa-miR-3977, hsa-miR-146b-5p, hsa-miR-8485, hsa-miR-4663, hsa-miR-3910, hsa-miR-182-5p, hsa-miR-498-5p, hsa-let-7c-5p, hsa-miR-541-5p, hsa-miR-875-3p, hsa-miR-4694-5p, hsa-miR-3175, hsa-miR-579-3p, hsa-miR-765, hsa-miR-18a-3p, hsa-miR-4533, hsa-miR-1260a, hsa-miR-1275, hsa-miR-4728-5p, hsa-miR-548az-3p, hsa-miR-6881-3p, hsa-miR-873-3p, hsa-miR-372-3p, hsa-miR-656-3p, hsa-miR-3622b-5p,
hsa-miR-4704-3p, hsa-miR-17-3p, hsa-miR-6778-3p, hsa-miR-586, hsa-miR-513a-5p, hsa-miR-379-5p, hsa-miR-4685-5p, hsa-miR-302a-3p, hsa-miR-6878-5p, hsa-miR-7106-5p, hsa-miR-6791-3p, hsa-miR-4671-3p, hsa-miR-6783-3p, hsa-miR-4717-3p, hsa-miR-4670-3p, hsa-miR-1304-3p, hsa-miR-301a-3p, hsa-miR-3943, hsa-miR-224-3p, hsa-miR-1225-3p, hsa-miR-23a-3p, hsa-miR-1203, hsa-miR-3667-3p, hsa-miR-192-3p, hsa-miR-1224-3p,
hsa-miR-10a-5p, hsa-miR-335-3p, hsa-miR-6877-3p, hsa-miR-6792-3p, hsa-miR-6508-3p, hsa-miR-125a-5p, hsa-miR-6720-5p, hsa-miR-1271-5p, hsa-miR-603, hsa-miR-19b-1-5p, hsa-miR-3185, hsa-miR-3183, hsa-miR-2467-5p, hsa-miR-4458, hsa-miR-6865-3p, hsa-miR-3176, hsa-miR-4677-3p, hsa-miR-6866-3p, hsa-miR-3529-5p, hsa-miR-125b-5p, hsa-miR-29a-3p, hsa-miR-7162-5p, hsa-miR-3121-5p, hsa-miR-4757-5p, hsa-miR-6838-3p,
hsa-miR-3944-5p, hsa-miR-519d-3p, hsa-miR-103a-2-5p, hsa-miR-3120-5p, hsa-miR-3140-3p, hsa-miR-4763-3p, hsa-miR-6716-5p, hsa-miR-30e-3p, hsa-miR-432-5p, hsa-miR-520h, hsa-miR-345-3p, hsa-miR-330-3p, hsa-miR-1976, hsa-miR-3127-5p, hsa-miR-106b-5p, hsa-miR-520b-3p, hsa-miR-499a-3p, hsa-miR-6507-5p, hsa-miR-452-3p, hsa-miR-548n, hsa-miR-34a-5p, hsa-miR-484, hsa-miR-1321, hsa-miR-373-3p, hsa-miR-485-3p,
hsa-miR-6861-5p, hsa-miR-607, hsa-miR-1299, hsa-miR-675-5p, hsa-miR-3132, hsa-miR-670-3p, hsa-miR-106a-5p, hsa-miR-605-3p, hsa-miR-625-5p, hsa-miR-4775, hsa-miR-146a-5p, hsa-miR-6756-3p, hsa-miR-5004-3p, hsa-miR-4279, hsa-miR-4447, hsa-miR-7153-5p, hsa-miR-143-3p, hsa-miR-4500, hsa-miR-4487, hsa-miR-186-3p, hsa-miR-214-3p, hsa-miR-499b-3p, hsa-miR-376a-5p, hsa-miR-6798-5p, hsa-miR-4714-5p,
hsa-miR-4753-3p, hsa-miR-421, hsa-miR-5697, hsa-miR-2682-3p, hsa-miR-665, hsa-miR-6755-5p, hsa-miR-218-5p, hsa-miR-562, hsa-miR-619-5p, hsa-miR-3123, hsa-miR-4317, hsa-miR-6849-3p, hsa-miR-199a-3p, hsa-miR-4723-5p, hsa-let-7a-5p, hsa-miR-204-5p, hsa-miR-24-3p, hsa-miR-6829-3p, hsa-miR-4760-5p, hsa-miR-495-5p, hsa-miR-548t-5p, hsa-miR-6839-3p, hsa-miR-92a-3p, hsa-miR-4723-3p, hsa-miR-5698,
hsa-miR-5571-5p, hsa-miR-6506-5p, hsa-miR-6754-5p, hsa-miR-19a-5p, hsa-miR-6794-3p, hsa-miR-6793-5p, hsa-miR-4802-3p, hsa-miR-548at-5p, hsa-miR-6760-3p, hsa-miR-8070, hsa-miR-300, hsa-miR-4789-3p, hsa-miR-3934-3p, hsa-miR-4756-5p, hsa-miR-3614-3p, hsa-miR-6512-3p, hsa-miR-6882-5p, hsa-miR-6769b-3p, hsa-miR-181c-5p, hsa-miR-5197-5p, hsa-let-7g-3p, hsa-miR-30e-5p, hsa-miR-346, hsa-miR-4324, hsa-miR-4472,
hsa-miR-6747-3p, hsa-miR-939-3p, hsa-miR-193b-5p, hsa-miR-8080, hsa-miR-199a-5p, hsa-miR-7151-3p, hsa-miR-18a-5p, hsa-miR-744-5p, hsa-miR-1238-3p, hsa-let-7g-5p, hsa-miR-4642, hsa-miR-188-5p, hsa-miR-3681-3p, hsa-miR-548ar-3p, hsa-let-7e-5p, hsa-miR-4776-3p, hsa-miR-4493, hsa-miR-27a-5p, hsa-miR-302d-3p, hsa-miR-181a-5p, hsa-miR-4477b, hsa-miR-1208, hsa-miR-1277-5p, hsa-miR-6734-3p, hsa-miR-16-5p,
hsa-miR-3918, hsa-miR-6791-5p, hsa-miR-6505-5p, hsa-miR-764, hsa-miR-202-3p, hsa-miR-6077, hsa-miR-6825-5p, hsa-miR-100-3p, hsa-miR-520d-3p, hsa-miR-661, hsa-miR-582-5p, hsa-miR-196a-5p, hsa-miR-582-3p, hsa-miR-518a-5p, hsa-miR-4709-3p, hsa-miR-6844, hsa-miR-548an, hsa-miR-5196-3p, hsa-miR-302e, hsa-miR-3116, hsa-miR-3074-5p, hsa-miR-6833-3p, hsa-miR-3678-3p, hsa-miR-3157-5p, hsa-miR-203a-3p,
hsa-miR-30b-5p, hsa-miR-93-5p, hsa-miR-4735-5p, hsa-miR-548g-3p, hsa-miR-6083, hsa-miR-6134, hsa-miR-126-5p, hsa-miR-4473, hsa-miR-6807-5p, hsa-miR-6826-3p, hsa-miR-26b-5p, hsa-miR-30a-3p, hsa-miR-4640-5p, hsa-miR-3182, hsa-miR-664b-3p, hsa-miR-7160-5p, hsa-miR-206, hsa-miR-6837-5p, hsa-miR-3919, hsa-miR-6853-3p, hsa-miR-516b-3p, hsa-miR-5696, hsa-miR-4313, hsa-miR-25-3p, hsa-miR-520c-3p,
hsa-miR-302b-3p, hsa-miR-4745-5p, hsa-miR-142-3p, hsa-miR-3127-3p, hsa-miR-208b-5p, hsa-miR-186-5p, hsa-miR-7111-3p, hsa-miR-296-5p, hsa-miR-6793-3p, hsa-miR-4665-5p, hsa-miR-375-3p, hsa-miR-6870-5p, hsa-miR-148a-3p, hsa-miR-4504, hsa-miR-6819-3p, hsa-miR-708-5p, hsa-miR-30d-3p, hsa-miR-578, hsa-miR-181b-5p, hsa-miR-23b-5p, hsa-miR-624-3p, hsa-miR-216a-3p, hsa-miR-92a-2-5p, hsa-miR-4463, hsa-miR-30c-5p,
hsa-let-7i-5p, hsa-miR-3160-3p, hsa-miR-4662a-5p, hsa-miR-106a-3p, hsa-miR-4795-3p, hsa-miR-6868-3p, hsa-miR-3148, hsa-miR-4743-5p, hsa-miR-5581-5p, hsa-miR-101-3p, hsa-miR-1-3p, hsa-miR-6892-3p, hsa-miR-2467-3p, hsa-miR-1343-3p, hsa-miR-539-5p, hsa-miR-92b-3p, hsa-miR-6507-3p, hsa-miR-4720-3p, hsa-miR-10b-5p, hsa-miR-4270, hsa-miR-124-3p, hsa-miR-6763-5p, hsa-miR-4793-5p, hsa-miR-4438, hsa-miR-544a,
hsa-miR-4739, hsa-miR-3934-5p, hsa-miR-939-5p, hsa-miR-320a-3p, hsa-miR-183-5p, hsa-miR-329-3p, hsa-miR-4524b-3p, hsa-miR-7852-3p, hsa-miR-130b-3p, hsa-miR-23a-5p, hsa-miR-6785-5p, hsa-miR-4295, hsa-miR-4466, hsa-miR-6781-3p, hsa-miR-5692c, hsa-miR-1260b, hsa-miR-6742-3p, hsa-miR-7113-5p, hsa-miR-124-5p, hsa-miR-144-3p, hsa-miR-33a-3p, hsa-miR-454-3p, hsa-miR-5186, hsa-miR-942-3p, hsa-miR-8077,
hsa-miR-4731-5p, hsa-let-7f-5p, hsa-miR-6888-3p, hsa-miR-671-5p, hsa-miR-3686, hsa-miR-423-5p, hsa-miR-192-5p, hsa-miR-381-3p, hsa-miR-569, hsa-miR-6853-5p, hsa-miR-6715b-3p, hsa-miR-6499-3p, hsa-miR-4481, hsa-miR-130b-5p, hsa-miR-3664-5p, hsa-miR-302c-3p, hsa-miR-96-5p, hsa-miR-6872-3p, hsa-miR-3152-5p, hsa-miR-1343-5p, hsa-miR-155-5p, hsa-miR-6727-3p, hsa-miR-6744-3p, hsa-miR-6809-3p, hsa-miR-4768-5p,
hsa-miR-877-3p, hsa-miR-5010-5p, hsa-miR-145-5p, hsa-miR-548av-3p, hsa-miR-19b-2-5p, hsa-miR-4781-5p, hsa-let-7b-5p, hsa-miR-6732-5p, hsa-miR-548az-5p, hsa-miR-4426, hsa-miR-5692b, hsa-miR-9500, hsa-miR-6878-3p, hsa-miR-4768-3p, hsa-miR-4292, hsa-miR-504-5p, hsa-miR-558, hsa-miR-6814-5p, hsa-miR-150-5p, hsa-miR-526b-3p, hsa-miR-8089, hsa-miR-4524a-3p
